Organism: Sus scrofa
Source: Gene Ontology annotations
Aspect: biological process
Evidence codes: IEA electronic annotation

Genes annotated directly (1):
- TFR2 (transferrin receptor 2): involved in, IEA

Further genes annotated to more specific terms (12):
ANXA2, BAG2, CLEC3B, F12, MELTF, MYH9, NKD2, PLGRKT, RHBDD1, SUFU, TNP1, TNP2

GO term: positive regulation of protein maturation
Any process that activates or increases the frequency, rate or extent of protein maturation.
Identifier: GO:1903319
Synonyms: up regulation of protein maturation; up-regulation of protein maturation; upregulation of protein maturation
Parent terms: is a positive regulation of gene expression; is a positive regulation of protein metabolic process; is a regulation of protein maturation
Regulates: positively regulates protein maturation
Child terms with annotated genes: positive regulation of protein processing (12)
